Genistein
Homo sapiens, Harmonizome dataset CTD Gene-Chemical Interactions

7-Hydroxyisoflavone with additional hydroxy groups at positions 5 and 4'. It is a phytoestrogenic isoflavone with antioxidant properties. (Chemical Entities of Biological Interest Ontology, CHEBI_28088)

Link: http://ctdbase.org/detail.go?type=chem&acc=D019833
Set type: chemical
Association: gene-chemical associations by manual literature curation
Measurement: association by literature curation

Genes (349):
ABAT ABCB1 ABCC1 ABCC2 ACLY ACOX1 ACTA2 ACTBL2 ACY1 ADSL AGER AHR AKT1 AKT2 ALPL ANKRD36B ANXA1 ANXA3 APLP2 APRT AR ARMC10 ARMCX3 ARNT ASNS
ATF3 ATM BAG5 BAX BCKDHA BCL2 BCL2L1 BID BIRC2 BIRC5 BRCA1 BRCA2 BTBD8 CANX CASP10 CASP3 CASP7 CASP8 CASP9 CAT CBR1 CBX5 CCDC25 CCL2 CCNB1
CCND1 CD86 CD9 CDH1 CDH2 CDK1 CDK4 CDK5 CDKN1A CDKN1B CFTR CHCHD1 CHEK2 CHMP2B CKB CLDN1 CNN2 CNOT12 CNPY2 COL3A1 COMT COMTD1 COTL1 COX7A2L CPT1A
CRH CRIP1 CRP CSF1 CSF2 CSN2 CSRP1 CTNNB1 CXCL12 CXCL8 CXCR4 CYB5A CYCS CYLD CYP19A1 CYP1A1 CYP1A2 CYP1B1 CYP24A1 CYP27B1 CYP2C9 CYP2E1 CYP3A4 DDRGK1 DMD
DNMT1 DNMT3B DNPEP EFHD1 EGF EGFR EIF4G1 ELOVL1 EPHX2 ESR1 ESR2 ESRRA ESRRB ESRRG EZH2 FADD FASLG FGFR2 FHL2 FLNA FOS FOXO3 FSHB GIPC1 GLI1
GLRA1 GOT2 GPER1 GPS1 GPT GSK3B H1-0 H1-2 H1-4 H1-5 H2AC11 H2AC4 H2AZ1 H2BC15 H3-4 H4C1 HDAC1 HIF1A HMGN1 HMOX1 HNRNPA2B1 HNRNPC HNRNPUL2 HOXA10 HSD17B1
HSD17B8 HSP90AA1 HSPA9 ID1 IFNG IGF1 IGF1R IL10 IL1B IL4 IL6 INHBA IRS1 ISG15 ISYNA1 ITGAV JUN KAT5 KIAA0753 KISS1 KMT2A KPRP KRT18 KRT19 KRT8
LAMP2 LDHB LEP LGALS7 LMNA LMNB1 LMNB2 LPL LPP LTF LYRM7 MAP2K1 MAP2K2 MAP4 MAPK1 MAPK11 MAPK3 MATR3 MBD2 MECP2 MEN1 MGP MMP14 MMP2 MMP9
MOGS MPO MRM3 MRPL20 MUC1 MX1 MYC MYH10 MYH14 MYH9 MYL12B MYL6 MYO15A NAIP NASP NAT2 NBN NCOA1 NCOA2 NFAT5 NFKB1 NFKB2 NFKBIA NFS1 NHERF1
NIBAN1 NLN NOS2 NOS3 NPC2 NPM1 NR1H3 NR1I2 NR3C1 NRIP1 NUMA1 PARP1 PCNA PDGFB PDGFRA PDGFRB PDK1 PGR PIP PITX1 PLAU PLD1 PNKD PNRC1 POFUT1
PPARG PPL PRAF2 PREX1 PRKAA1 PRKCZ PRMT1 PRSS8 PTEN PTGR2 PTGS2 PTK2 PTMA PYGB QRICH1 RAB18 RAF1 RB1 RCN1 REEP5 RELA RNPEP RPL23AP37 RPL38 RPS16
RPS18 RPS25 RPS29 RXRA S100A16 S100A8 S100A9 SDHB SEPHS1 SERPINE1 SHBG SHH SIRT1 SIX1 SLC16A1 SLC23A2 SLC2A1 SLC2A4 SLC3A2 SLC7A5 SLK SMAD3 SOD2 SP1 SRC
SRPRA STAT1 STAT3 SULT1A1 SULT1A3 SULT1E1 SULT2A1 SYAP1 TAC1 TFF1 TFRC TG TGFA TGFB1 TH THOC2 TIMM10B TMEM120A TMT1A TNF TNFRSF1A TNFSF10 TNFSF11 TOMM40 TOP2B
TP53 TP53I3 TPO TPR TRMT112 TSC22D3 TTBK2 TTC9C UBE2L6 UBTF UGDH UGT1A1 UGT1A10 UGT1A3 UGT1A7 UGT1A8 UGT1A9 VAT1 VAV1 VCAM1 VCL VDR VEGFA XIAP
